tuberculosis
Danio rerio, Alliance of Genome Resources disease annotations

A primary bacterial infectious disease that is located in lungs, located in lymph nodes, located in pericardium, located in brain, located in pleura or located in gastrointestinal tract, has material basis in Mycobacterium tuberculosis, which is transmitted by droplets released into the air when an infected person coughs or sneezes.

Identifier: DOID:399
Synonyms: Bcg infection, tuberculoid, antibiotic-responsive; Koch's disease; Koch disease; Kochs Disease; mycobacterium tuberculosis; tuberculoses
Parent terms: is a primary bacterial infectious disease; is a Mycobacterium Infections; is a Disease Susceptibility
Child terms with annotated genes: extrapulmonary tuberculosis (20); ocular tuberculosis (1); pulmonary tuberculosis (127); multidrug-resistant tuberculosis (7)
Evidence codes: IEA electronic annotation

Associated genes (60):
- mhc1zfa (major histocompatibility complex class I ZFA): implicated via orthology, IEA based on HLA-A (Hsa), HLA-B (Hsa)
- vdra (vitamin D receptor a): implicated via orthology, IEA based on VDR (Hsa)
- mhc1zea (major histocompatibility complex class I ZEA): implicated via orthology, IEA based on HLA-A (Hsa), HLA-B (Hsa)
- mhc1uma (major histocompatibility complex class I UMA): implicated via orthology, IEA based on HLA-A (Hsa), HLA-B (Hsa)
- tnfa (tumor necrosis factor a (TNF superfamily, member 2)): marker via orthology, IEA based on TNF (Hsa)
- ifng1r (interferon gamma related): implicated via orthology, IEA based on IFNG (Hsa)
- cd209 (CD209 molecule): implicated via orthology, IEA based on CD209 (Hsa)
- stat1a (signal transducer and activator of transcription 1a): implicated via orthology, IEA based on STAT1 (Hsa)
- sp100.3 (SP110 nuclear body protein, tandem duplicate 3): implicated via orthology, IEA based on SP110 (Hsa)
- chia.1 (chitinase, acidic.1): implicated via orthology, IEA based on CHIT1 (Hsa)
- ifng1 (interferon gamma 1): implicated via orthology, IEA based on IFNG (Hsa)
- vdrb (vitamin D receptor b): implicated via orthology, IEA based on VDR (Hsa)
- chia.3 (chitinase, acidic.3): implicated via orthology, IEA based on CHIT1 (Hsa)
- tnfrsf1b (tumor necrosis factor receptor superfamily, member 1B): implicated via orthology, IEA based on TNFRSF1B (Hsa)
- chia.5 (chitinase, acidic.5): implicated via orthology, IEA based on CHIT1 (Hsa)
- il12rb1 (interleukin 12 receptor subunit beta 1): implicated via orthology, IEA based on IL12RB1 (Hsa)
- mhc2dgb (major histocompatibility complex class II DGB gene): implicated via orthology, IEA based on HLA-DRB1 (Hsa); IEA based on HLA-DQB1 (Hsa), HLA-DRB1 (Hsa)
- cisha (cytokine inducible SH2 containing protein a): implicated via orthology, IEA based on CISH (Hsa)
- tnfb (tumor necrosis factor b (TNF superfamily, member 2)): marker via orthology, IEA based on TNF (Hsa)
- cishb (cytokine inducible SH2 containing protein b): implicated via orthology, IEA based on CISH (Hsa)
- rorcb (RAR-related orphan receptor C b): marker via orthology, IEA based on RORC (Hsa)
- sp100.4 (SP110 nuclear body protein, tandem duplicate 4): implicated via orthology, IEA based on SP110 (Hsa)
- gc (GC vitamin D binding protein): marker via orthology, IEA based on GC (Hsa)
- tlr2 (toll-like receptor 2): implicated via orthology, IEA based on TLR2 (Hsa)
- mhc1zba (major histocompatibility complex class I ZBA): implicated via orthology, IEA based on HLA-A (Hsa), HLA-B (Hsa)
- mhc2d8.45b1 (major histocompatibility complex class II d8.45b1): implicated via orthology, IEA based on HLA-DQB1 (Hsa), HLA-DRB1 (Hsa); IEA based on HLA-DRB1 (Hsa)
- roraa (RAR-related orphan receptor A, paralog a): marker via orthology, IEA based on RORA (Hsa)
- tlr4ba (toll-like receptor 4b, duplicate a): implicated via orthology, IEA based on TLR4 (Hsa)
- stat1b (signal transducer and activator of transcription 1b): implicated via orthology, IEA based on STAT1 (Hsa)
- mhc1zda (major histocompatibility complex class I ZDA): implicated via orthology, IEA based on HLA-A (Hsa), HLA-B (Hsa)
- cxcl8b.3 (C-X-C motif chemokine ligand 8b, tandem duplicate 3): implicated via orthology, IEA based on CXCL8 (Hsa) | marker via orthology, IEA based on CXCL8 (Hsa)
- irak3 (interleukin 1 receptor associated kinase 3): marker via orthology, IEA based on IRAK3 (Hsa)
- si:ch211-241b2.5 (si:ch211-241b2.5): marker via orthology, IEA based on CD274 (Hsa)
- sp100.1 (SP110 nuclear body protein, tandem duplicate 1): implicated via orthology, IEA based on SP110 (Hsa)
- cxcl8b.1 (C-X-C motif chemokine ligand 8b, tandem duplicate 1): marker via orthology, IEA based on CXCL8 (Hsa) | implicated via orthology, IEA based on CXCL8 (Hsa)
- rorc (RAR-related orphan receptor C): marker via orthology, IEA based on RORC (Hsa)
- il1b (interleukin 1, beta): implicated via orthology, IEA based on IL1B (Hsa)
- cyp2y3 (cytochrome P450, family 2, subfamily Y, polypeptide 3): implicated via orthology, IEA based on CYP2B6 (Hsa), CYP2C19 (Hsa)
- cxcl8a (C-X-C motif chemokine ligand 8a): implicated via orthology, IEA based on CXCL8 (Hsa) | marker via orthology, IEA based on CXCL8 (Hsa)
- slc11a2 (solute carrier family 11 member 2): implicated via orthology, IEA based on SLC11A1 (Hsa)
- ifngr1l (interferon gamma receptor 1-like): implicated via orthology, IEA based on IFNGR1 (Hsa)
- chia.2 (chitinase, acidic.2): implicated via orthology, IEA based on CHIT1 (Hsa)
- mhc1zca (major histocompatibility complex class I ZCA): implicated via orthology, IEA based on HLA-A (Hsa), HLA-B (Hsa)
- nfe2l2b (nfe2 like bZIP transcription factor 2b): implicated via orthology, IEA based on NFE2L2 (Hsa)
- chia.4 (chitinase, acidic.4): implicated via orthology, IEA based on CHIT1 (Hsa)
- il22 (interleukin 22): marker via orthology, IEA based on IL22 (Hsa)
- nfe2l2a (nfe2 like bZIP transcription factor 2a): implicated via orthology, IEA based on NFE2L2 (Hsa)
- si:zfos-411a11.2 (si:zfos-411a11.2): implicated via orthology, IEA based on CYP2B6 (Hsa), CYP2C19 (Hsa)
- mhc2dab (major histocompatibility complex class II DAB gene): implicated via orthology, IEA based on HLA-DQB1 (Hsa), HLA-DRB1 (Hsa); IEA based on HLA-DRB1 (Hsa)
- rorab (RAR-related orphan receptor A, paralog b): marker via orthology, IEA based on RORA (Hsa)
- tlr1 (toll-like receptor 1): implicated via orthology, IEA based on TLR1 (Hsa), TLR6 (Hsa)
- mhc1uba (major histocompatibility complex class I UBA): implicated via orthology, IEA based on HLA-A (Hsa), HLA-B (Hsa)
- rorca (RAR-related orphan receptor C a): marker via orthology, IEA based on RORC (Hsa)
- mhc1zja (major histocompatibility complex class I ZJA): implicated via orthology, IEA based on HLA-A (Hsa), HLA-B (Hsa)
- spp1 (secreted phosphoprotein 1): implicated via orthology, IEA based on SPP1 (Hsa)
- mhc2dbb (major histocompatibility complex class II DBB gene): implicated via orthology, IEA based on HLA-DQB1 (Hsa), HLA-DRB1 (Hsa); IEA based on HLA-DRB1 (Hsa)
- tirap (toll-interleukin 1 receptor (TIR) domain containing adaptor protein): implicated via orthology, IEA based on TIRAP (Hsa)
- zgc:174904 (zgc:174904): implicated via orthology, IEA based on CD209 (Hsa)
- nrg1 (neuregulin 1): implicated via orthology, IEA based on NRG1 (Hsa)
- mhc2dcb (major histocompatibility complex class II DCB gene): implicated via orthology, IEA based on HLA-DQB1 (Hsa), HLA-DRB1 (Hsa); IEA based on HLA-DRB1 (Hsa)

Further genes annotated to more specific terms (103):
- mhc1lba (major histocompatibility complex class I LBA)
- gstt1b (glutathione S-transferase theta 1b)
- tlr8a (toll-like receptor 8a)
- mif (macrophage migration inhibitory factor)
- apcs (amyloid P component, serum)
- il23r (interleukin 23 receptor)
- nod2 (nucleotide-binding oligomerization domain containing 2)
- c3b.2 (complement C3b, tandem duplicate 2)
- mhc1lca (major histocompatibility complex class I LCA)
- tlr9 (toll-like receptor 9)
- mhc1lea (major histocompatibility complex class I LEA)
- gstt1a (glutathione S-transferase theta 1a)
- nos2a (nitric oxide synthase 2a, inducible)
- ccl38.6 (chemokine (C-C motif) ligand 38, duplicate 6)
- c3a.1 (complement C3a, tandem duplicate 1)
- si:dkeyp-30d6.2 (si:dkeyp-30d6.2)
- mbl2 (mannose binding lectin 2)
- si:rp71-1f1.5 (si:rp71-1f1.5)
- alox5b.2 (arachidonate 5-lipoxygenase b, tandem duplicate 2)
- mhc1laa (major histocompatibility complex class I LAA)
- itih3b.2 (inter-alpha-trypsin inhibitor heavy chain 3b, tandem duplicate 2)
- nos2b (nitric oxide synthase 2b, inducible)
- havcr2 (hepatitis A virus cellular receptor 2)
- foxp3a (forkhead box P3a)
- tap2t (transporter associated with antigen processing, subunit type t, teleost specific)
- il6 (interleukin 6 (interferon, beta 2))
- gstm.2 (glutathione S-transferase mu tandem duplicate 2)
- alox5a (arachidonate 5-lipoxygenase a)
- il4r.1 (interleukin 4 receptor, tandem duplicate 1)
- ada (adenosine deaminase)
- c3a.2 (complement C3a, tandem duplicate 2)
- il10 (interleukin 10)
- atf3 (activating transcription factor 3)
- ccr11.1 (chemokine (C-C motif) receptor 11.1)
- adipoqb (adiponectin, C1Q and collagen domain containing, b)
- egfrb (epidermal growth factor receptor b (erythroblastic leukemia viral (v-erb-b) oncogene homolog, avian))
- cd40lg (CD40 ligand)
- itih3b.1 (inter-alpha-trypsin inhibitor heavy chain 3b, tandem duplicate 1)
- hbl1 (hexose-binding lectin 1)
- c3a.3 (complement C3a, tandem duplicate 3)
- ptpn22 (protein tyrosine phosphatase non-receptor type 22)
- si:dkey-78a14.4 (si:dkey-78a14.4)
- crp6 (C-reactive protein 6)
- marco (macrophage receptor with collagenous structure)
- il1fma (interleukin-1 family member A)
- cyba (cytochrome b-245 alpha chain)
- gbe1a (1,4-alpha-glucan branching enzyme 1a)
- tap2c (transporter associated with antigen processing, subunit type c)
- cd86 (CD86 molecule)
- hbl4 (hexose-binding lectin 4)
- gstm.1 (glutathione S-transferase mu, tandem duplicate 1)
- nfkbiaa (nuclear factor of kappa light polypeptide gene enhancer in B-cells inhibitor, alpha a)
- alox5b.1 (arachidonate 5-lipoxygenase b, tandem duplicate 1)
- egfra (epidermal growth factor receptor a (erythroblastic leukemia viral (v-erb-b) oncogene homolog, avian))
- nfkbiab (nuclear factor of kappa light polypeptide gene enhancer in B-cells inhibitor, alpha b)
- il13 (interleukin 13)
- gbp1 (guanylate binding protein 1)
- ada2a (adenosine deaminase 2a)
- tap1 (transporter 1, ATP-binding cassette, sub-family B (MDR/TAP))
- cd36 (CD36 molecule (CD36 blood group))
- c3a.6 (complement C3a, tandem duplicate 6)
- akt1 (AKT serine/threonine kinase 1)
- gbe1b (1,4-alpha-glucan branching enzyme 1b)
- crp4 (C-reactive protein 4)
- ccr2 (C-C motif chemokine receptor 2)
- il6r (interleukin 6 receptor)
- ccl35.2 (chemokine (C-C motif) ligand 35, duplicate 2)
- ccl38.1 (chemokine (C-C motif) ligand 38, duplicate 1)
- gzma (granzyme A)
- c3a.4 (complement C3a, tandem duplicate 4)
- zgc:103601 (zgc:103601)
- ido1 (indoleamine 2,3-dioxygenase 1)
- hbl2 (hexose-binding lectin 2)
- tlr8b (toll-like receptor 8b)
- alox5b.3 (arachidonate 5-lipoxygenase b, tandem duplicate 3)
- crp7 (C-reactive protein 7)
- mhc1lfa (major histocompatibility complex class I LFA)
- tnca (tenascin Ca)
- crp3 (C-reactive protein 3)
- ifngr2 (interferon gamma receptor 2)
- ccl39.6 (chemokine (C-C motif) ligand 39, duplicate 6)
- zgc:101040 (zgc:101040)
- dusp14 (dual specificity phosphatase 14)
- crp5 (c-reactive protein, pentraxin-related 5)
- tap2a (transporter associated with antigen processing, subunit type a)
- jun (Jun proto-oncogene, AP-1 transcription factor subunit)
- ada2b (adenosine deaminase 2b)
- il17a/f1 (interleukin 17a/f1)
- il17a/f3 (interleukin 17a/f3)
- c3b.1 (complement C3b, tandem duplicate 1)
- il15 (interleukin 15)
- lta (lymphotoxin alpha (TNF superfamily, member 1))
- abcb4 (ATP binding cassette subfamily B member 4)
- tncb (tenascin Cb)
- foxp3b (forkhead box P3b)
- irak1 (interleukin 1 receptor associated kinase 1)
- si:ch211-195h23.3 (si:ch211-195h23.3)
- si:dkey-78a14.5 (si:dkey-78a14.5)
- ddit3 (DNA damage inducible transcript 3)
- mmp9 (matrix metallopeptidase 9)
- ccl35.1 (chemokine (C-C motif) ligand 35, duplicate 1)
- cyp27b1 (cytochrome P450 family 27 subfamily B member 1)
- adipoqa (adiponectin, C1Q and collagen domain containing, a)
